# negative regulation of protein catabolic process

Organism: Xenopus tropicalis
Source: Gene Ontology annotations
Aspect: biological process
Evidence codes: IBA biological aspect of ancestor; ISS sequence or structural similarity

Any process that stops, prevents or reduces the frequency, rate or extent of protein catabolic process.

Genes annotated directly (2):
- azin1 (antizyme inhibitor 1): involved in, IBA
- mad2l2 (mitotic arrest deficient 2 like 2): acts upstream of or within, ISS

Further genes annotated to more specific terms (15):
timp4, wdr20, timp1, svip, usp14, ubxn1, prmt6, ctsa, timp3, timp2, ophn1, styx, klhl40, n4bp1, fhit

Identifier: GO:0042177
Synonyms: down regulation of cellular protein breakdown; down regulation of cellular protein catabolic process; down regulation of cellular protein catabolism; down regulation of cellular protein degradation; down regulation of protein catabolic process; down-regulation of cellular protein breakdown
Parent terms: is a negative regulation of catabolic process; is a regulation of protein catabolic process; is a negative regulation of protein metabolic process
Regulates: negatively regulates protein catabolic process
Child terms with annotated genes: negative regulation of membrane protein ectodomain proteolysis (4); negative regulation of proteasomal protein catabolic process (8); negative regulation of chaperone-mediated autophagy (1); negative regulation of ubiquitin-dependent protein catabolic process (7)
